abnormal cellular replicative senescence
Mus musculus (genes given as human orthologs), Harmonizome dataset MPO Gene-Phenotype Associations

anomaly in the process in which a cell progresses from its inception to the end of its lifespan, which occurs as the cell continues cycles of growth and division (Mammalian Phenotype Ontology, MP_0008007)

Link: http://www.informatics.jax.org/searches/Phat.cgi?id=MP:0008007
Set type: phenotype
Association: gene-phenotype associations from phenotyping studies of knockout mice
Measurement: association by various assays depending on phenotype

Genes (55):
- CDKN1A (cyclin dependent kinase inhibitor 1A)
- PHC2 (polyhomeotic homolog 2)
- CLPP (caseinolytic mitochondrial matrix peptidase proteolytic subunit)
- SMURF2 (SMAD specific E3 ubiquitin protein ligase 2)
- ZNF277 (zinc finger protein 277)
- ERCC1 (ERCC excision repair 1, endonuclease non-catalytic subunit)
- KMT2A (lysine methyltransferase 2A)
- CKS1B (CDC28 protein kinase regulatory subunit 1B)
- UIMC1 (ubiquitin interaction motif containing 1)
- UBC (ubiquitin C)
- CDC14B (cell division cycle 14B)
- YBX1 (Y-box binding protein 1)
- EWSR1 (EWS RNA binding protein 1)
- TERF1 (telomeric repeat binding factor 1)
- CDK5RAP2 (CDK5 regulatory subunit associated protein 2)
- TPP2 (tripeptidyl peptidase 2)
- PRMT6 (protein arginine methyltransferase 6)
- SKIL (SKI like proto-oncogene)
- EP300 (EP300 lysine acetyltransferase)
- ACD (ACD shelterin complex subunit and telomerase recruitment factor)
- BUB1 (BUB1 mitotic checkpoint serine/threonine kinase)
- DICER1 (dicer 1, ribonuclease III)
- XRCC6 (X-ray repair cross complementing 6)
- ELOA (elongin A)
- MCM9 (minichromosome maintenance 9 homologous recombination repair factor)
- SCMH1 (Scm polycomb group protein homolog 1)
- RTEL1 (regulator of telomere elongation helicase 1)
- TP63 (tumor protein p63)
- MTF2 (metal response element binding transcription factor 2)
- TP53 (tumor protein p53)
- SLX4 (SLX4 structure-specific endonuclease subunit)
- KDM5A (lysine demethylase 5A)
- USP4 (ubiquitin specific peptidase 4)
- COMMD3-BMI1 (COMMD3-BMI1 readthrough)
- HIF1A (hypoxia inducible factor 1 subunit alpha)
- PA2G4 (proliferation-associated 2G4)
- CDKN2A (cyclin dependent kinase inhibitor 2A)
- MAPKAPK5 (MAPK activated protein kinase 5)
- CUL7 (cullin 7)
- SIRT2 (sirtuin 2)
- PATZ1 (POZ/BTB and AT hook containing zinc finger 1)
- SIRT6 (sirtuin 6)
- TERT (telomerase reverse transcriptase)
- PPP1R13L (protein phosphatase 1 regulatory subunit 13 like)
- BRCA2 (BRCA2 DNA repair associated)
- ATMIN (ATM interactor)
- RAD9B (RAD9 checkpoint clamp component B)
- BRCA1 (BRCA1 DNA repair associated)
- ATR (ATR checkpoint kinase)
- ING1 (inhibitor of growth family member 1)
- TRIM27 (tripartite motif containing 27)
- CTC1 (CST telomere replication complex component 1)
- NINJ1 (ninjurin 1)
- BUB1B (BUB1 mitotic checkpoint serine/threonine kinase B)
- NONO (non-POU domain containing octamer binding)
